# APBA3

Organism: Homo sapiens
Source: Harmonizome dataset Pathway Commons Protein-Protein Interactions
Set type: interacting protein
Association: protein-protein associations from low-throughput or high-throughput protein-protein interaction data
Measurement: association by data aggregation

amyloid beta (A4) precursor protein-binding, family A, member 3. The protein encoded by this gene is a member of the X11 protein family. It is an adapter protein that interacts with the Alzheimer's disease amyloid precursor protein. This gene product is believed to be involved in signal transduction processes. This gene is a candidate gene for Alzheimer's disease. [provided by RefSeq, Jul 2008] (NCBI Entrez Gene Database, 9546)

Genes (29):
- ACAD11 (acyl-CoA dehydrogenase family member 11)
- AGO2 (argonaute RISC catalytic component 2)
- APP (amyloid beta precursor protein)
- AZI2 (5-azacytidine induced 2)
- BCR (BCR activator of RhoGEF and GTPase)
- BIRC2 (baculoviral IAP repeat containing 2)
- CALCOCO2 (calcium binding and coiled-coil domain 2)
- EGFR (epidermal growth factor receptor)
- FMR1 (fragile X messenger ribonucleoprotein 1)
- FXR2 (FMR1 autosomal homolog 2)
- IKBKE (inhibitor of nuclear factor kappa B kinase subunit epsilon)
- MAX (MYC associated transcriptional regulator X)
- MIB1 (MIB E3 ubiquitin protein ligase 1)
- MTOR (mechanistic target of rapamycin kinase)
- MTPAP (mitochondrial poly(A) polymerase)
- MYC (MYC proto-oncogene, bHLH transcription factor)
- N4BP1 (NEDD4 binding protein 1)
- NRF1 (nuclear respiratory factor 1)
- OBSL1 (obscurin like cytoskeletal adaptor 1)
- PSEN2 (presenilin 2)
- RB1CC1 (RB1 inducible coiled-coil 1)
- RNF31 (ring finger protein 31)
- TANK (TRAF family member associated NFKB activator)
- TBK1 (TANK binding kinase 1)
- TBKBP1 (TBK1 binding protein 1)
- TNRC6B (trinucleotide repeat containing adaptor 6B)
- TRAF2 (TNF receptor associated factor 2)
- TRAF3 (TNF receptor associated factor 3)
- TXLNA (taxilin alpha)

Link: http://www.ncbi.nlm.nih.gov/gene/9546
